Transcription factor: RXRA (retinoid X receptor alpha)
Species: Homo sapiens
Database: ChEA3 tissue library, prostate
Content: genes co-expressed with the factor in samples of this tissue

Co-expressed genes (300):
ZER1, MLLT1, TBC1D9B, PLEKHH3, SREBF1, PRRC2B, CELSR2, PIK3R2, NHERF1, TAOK2, DNAJC5, MAST3, CDC42BPG, OGDH, DYRK1B, HS6ST1, FAM234A, MIGA2, SLC43A2, NHSL3, UNC45A, NACC2, SNN, UBA1, TBC1D13,
EDC3, SCAF1, INTS1, VAV2, PLPPR2, FPGS, GBF1, ABCA2, ARRDC1, MTSS2, BRD3, EVI5L, JUP, SACK1H, ANAPC2, PTPN6, PSKH1, DGCR2, PTPRF, PAK4, GMIP, NDST1, SS18L1, JAG2, GMEB2,
RBM15B, LRSAM1, APLP1, PTPA, WDR91, ELMO3, CBX6, RAB40C, ABCA7, MPP2, PRRC2A, AP2A2, PPDPF, SCNN1A, IGF2R, KIF3B, MAN1B1, NCS1, SCAMP4, USP22, PTK2B, RABL6, TBCD, HOXC13, PPIP5K1,
CAMSAP1, NSMF, AP1B1, LYNX1, SNAPC4, PWWP2B, NFIX, MTND4P20, NACC1, WIZ, MXD4, RBM10, ARHGDIA, TMEM132A, CTSD, ABCD1, RNF44, FBXW5, CYSRT1, SMPD1, KDM6A, NDOR1, MINK1, CYP2C19, MBOAT7,
HNRNPUL2-BSCL2, TUBG2, MAGEE1, SBF1, ITPK1, RAB5C, CDK9, RP11-1415C14.3, ADGRG1, LMO1, USP20, TTLL12, DGKQ, CDC42BPB, ATP6AP1, NINJ1, ASMTL, DAG1, DDR1, SPATA20, ARVCF, SUFU, INTS15, GRB10, MKNK2,
ATP6V0D1, CLUH, SF3A1, PHF2, KIF1A, CYP2C9, EVPL, BP-2171C21.6, CCDC87, LPCAT3, GDI1, CEP170B, CYP2C18, GPSM1, PIEZO1, ZNF784, PMPCA, HCFC1, SLC2A4RG, FGFRL1, TSPYL1, TAB1, KIF1C, NLRX1, PLEKHB1,
CNNM4, NALF2, PEDS1-UBE2V1, RAI1, SPINT1, TPRN, RAPGEF1, ARF3, PRKD1, MLF2, MYH10, PITX1, TPPP, CAMKK1, CTNNA1, U2AF2, SUPT5H, ACO2, HCN2, TMEM63C, USP54, SLC35A4, MED22, POLDIP3, MAPK8IP1,
THAP8, MMP24OS, RNF224, MAML1, USF2, NKIRAS2, MAP1S, BAG6, DUX4L37, NLRP2, TMEM250, SLC12A7, TMEM59L, AP1M2, PDZD4, IQCE, FAAP100, CELSR1, RAB3A, AP2A1, TBC1D25, OSBP2, TRAF4, LMX1B, EPB41L1,
SREBF2, WDR88, HSD17B1P1, PLD3, CLSTN3, SH3GLB2, BRME1, RAB26, DBN1, DEAF1, HIP1R, MMP15, PHRF1, MED29, PC, GRINA, NOTCH1, SLC25A6, USP19, DOLPP1, BTBD2, ANKRD24, OSBPL5, GRK1, RP11-1109M24.15,
GAS2L1, LDHD, TUT1, CEP131, ADGRL1, CDR2L, ECH1, PITPNA, NR2F6, CLSTN1, CHERP, TNPO2, ADAMTS13, MACROH2A1, STK11, NPTXR, POLRMTP1, PCNX3, SLC66A2, BCR, CAPN1, GNB2, ROGDI, ZNF512B, CACFD1,
SLC38A10, SLC7A5, RNF40, ZNF467, ZNF319, ZIC2, FXR2, EXOC3L1, NLGN4X, CDK20, RP11-555K2.2, PRKACA, GLYR1, CNTROB, ULK3, SEZ6L2, BBLN, WBP2, ATP6V0E2, HNRNPA0, CCAR2, EPS8L2, PIP4K2B, EEF1A2, TADA2B,
GNA11, SH3GL1, WDR81, RPL7A, HDAC10, LARP1, CDK16, CKMT1A, LSR, CNDP2, DAB2IP, DVL2, LLGL2, CD276, FAM120AOS, GRHPR, HTR2C, TUBB4B, GPR137, CCDC106, MAN2B1, CNOT12, ZFYVE27, MAP2K2, AJM1
